Phenotype: abnormal T cell receptor gamma chain V-J recombination
Species: Mus musculus
Database: Mouse Genome Informatics, Mammalian Phenotype annotations of single-gene genotypes
Description: any anomaly in the process by which V and J gene segments of the T cell receptor gamma chain are recombined
Identifier: MP:0008757
Synonyms: abnormal T cell receptor gamma chain V-J joining; abnormal T cell receptor gamma chain V-J rearrangement
Parent terms: is a abnormal T cell receptor V(D)J recombination

Genes whose perturbation gives this phenotype (2):
- Lat (linker for activation of T cells): Lat<tm8.1(CD2,-ECFP)Mal>/Lat<tm8.1(CD2,-ECFP)Mal> PMID:19701892
- Tcrg (T cell receptor gamma chain): Tcrg<tm1Dhr>/Tcrg<tm1Dhr> PMID:18378791; Tcrg<tm1.1Dhr>/Tcrg<tm1.1Dhr> PMID:18378791; Tcrg<tm2.1Dhr>/Tcrg<tm2.1Dhr> PMID:11911829
